Organism: Homo sapiens
Source: Harmonizome dataset Pathway Commons Protein-Protein Interactions
Set type: interacting protein
Association: protein-protein associations from low-throughput or high-throughput protein-protein interaction data
Measurement: association by data aggregation

Genes (1532):
DDX17, H2BC3, NAP1L1, TUBB1, PSMC2, TNK2, PSMD1, SNRPF, PPP2R2B, WDR36, NCOA7, CAPRIN1, ATP5ME, GALK1, GPC4, TEFM, SFN, SEC61B, PSMA1, PTBP1, CBR1, MYO1B, DSP, SRPX, DCAF1,
CYCS, PCMT1, VCL, USP11, SYK, SPTBN1, RPL13AP3, MYH14, RAB3GAP2, PHF5A, TSR1, UBC, KRT71, ACTN4, DDX20, PSMA5, CNBP, ANXA2, PKN1, PRKAA2, HSPH1, RACGAP1, FNTA, CPSF6, MAGEB2,
HTRA1, DHX9, LUC7L2, SHMT2, RMDN3, DDX39B, BAG4, HADHA, RPL32, H1-2, PAFAH1B3, SMC2, KRT10, RPS23, RBM15, LLGL1, MRPS11, H2BC11, MARK3, MAP1B, HNRNPK, KATNAL2, NUP93, HSPA1B, SPECC1L,
TNK1, NAA38, ZNF638, DNAJB11, MED23, CDC5L, TUBGCP4, AKAP9, CUL1, SPOUT1, TCP1, PPIA, SDHA, MRPS9, TCEAL1, EXOSC9, DHX57, DOCK7, MYL4, TRIM41, RRP1B, BLVRB, IGF2BP3, TUBA1B, HNRNPH1,
ATP5PO, LIMA1, PIN1, KHDRBS1, AZI2, KBTBD6, GEMIN4, SUPT4H1, EIF1B, EIF4A1, H1-4, WBP2, TUBG1, GNB4, MARS1, H2BC12L, ATG7, PTCD3, VTA1, H2BC14, CBL, APOE, HNRNPUL2, PRPF39, MTAP,
PRKACA, PSMB5, ALDH18A1, RNPS1, PSTPIP1, GSPT1, TANK, SNX3, UBA52, HDAC2, PDCD6, SPR, DAP3, PNP, RPL21, GTF3C4, LMNB1, EIF5A, HSPD1, GFAP, CCNT1, H2AZ2, NEXN, DIDO1, EEF1D,
TMED1, LYZ, HNRNPC, NUP155, DLAT, SENP3, PSMA3, AURKB, RPS3A, XRCC5, GPC6, ATXN2L, CAMK2G, HMGB1, KLB, DNM2, CNOT1, KIF2C, RFC2, FUBP1, NCCRP1, NDUFS1, YWHAZ, RFC1, SNRPG,
CSNK2A1, RPS5, DDX24, CTTN, EXOSC2, TTN, RTCA, RPL8, CORO1B, CFL1, HNRNPM, TTLL12, EIF3CL, BCLAF1, KRT8, PDIA6, TCERG1, PSMB6, MLEC, THOC2, PABPN1, PSMD13, RPS18, HSPA6, TBC1D15,
DDX3X, KHSRP, TRA2A, PSMD4, RPS27, RPS27A, PPIL1, TLN1, TXN, SMARCA4, SERPINH1, PPIH, RASSF5, GSTK1, VPS41, HPRT1, UBR5, KARS1, ITPR3, ANKFY1, PEF1, PPA1, EXOSC10, POF1B, UBR4,
KRT14, FAU, GLRX3, ARL2, ACO2, RPS4Y1, SEPTIN7, HBE1, RPL4, H2AC25, CPSF7, KDM1A, CCDC106, GAK, SRSF9, KRT19, CEP250, GNL2, TSR2, PRDX4, DKC1, SHC1, RPL13, AAK1, MCF2L,
COASY, NFKB1, FMR1, RPSA, ATP9A, FAF1, SND1, FBXO22, MYH7B, MDN1, SCYL2, LARP4, PIK3R2, AGFG1, GTPBP10, H2BC7, PCCB, UTP3, AKR7A2, CCT6A, CCM2L, HEATR1, SEC23A, RPN2, PAICS,
HNRNPD, SIN3A, LONP1, GPRC5A, MEMO1, MARK4, RPLP1, CBR3, UBL4A, FAM120A, MRPL12, ZCCHC8, SUPT16H, DDX54, RAB5C, DDX47, MRPS35, RPL23A, HSPA9, SYNE1, SEC31A, HSPA4, EZR, CRKL, MYO3B,
ETF1, F8, AGO1, CAPZA2, RPL15, RUVBL2, RBBP4, SNRNP70, KRT16, PSME3, TUBA1C, AP2B1, ALB, RPS13, PPP1R12A, H2BC5, GTF3C1, BCKDHA, MED12, PRMT5, MELK, FYCO1, PRPH, CTSH, ALDH3A2,
CKAP4, KRT6A, ALYREF, UCK2, RBM12B, TUBB6, HMGA1, SPTAN1, STK10, RDX, ARPC3, COA6, SPECC1, NOP56, UBN1, PPP1R9B, U2AF1, TARDBP, PIM1, PRKAB1, BEND5, MRPS28, HNF4A, RCN2, LARP4B,
DYNC1LI2, RBMXL2, SURF6, ACOX1, WDFY3, SNRPB, C8orf33, DHX8, CALCOCO2, LAMB1, ACTC1, SCN1A, MAP3K12, RARS1, EEF1E1, H2BC12, DNAJA1, PSMC3, GNAI3, LSM3, SRP14, SMU1, PRP4K, MYH4, GTPBP4,
DRG1, ABLIM3, DLGAP4, HBG1, PABPC3, SLC25A3, RAI14, PRDX3, CNN3, H1-0, OBSL1, SAMHD1, PRPF8, BCAS2, BRIX1, GSTM1, MAPK8, NCBP1, RSL1D1, MED13, TNIK, AK2, KCNH2, ITGA4, HRNR,
IGF2BP1, FLNC, LUZP2, AARS1, KTN1, GAPDH, DOK6, YBEY, SMARCB1, RPL6, BMP2K, AKAP8, TRIM21, FASN, USP34, LSM2, ANP32B, MYBBP1A, PDXK, MKI67, NEBL, VCP, EEA1, PRDX1, IST1,
SAR1B, H3-4, EIF3L, STOM, ARF5, PUM1, H3-3A, RPS7, ATG3, CLASP2, UBR3, CAT, NSUN2, MDK, CSTB, DDOST, MSH6, DDX18, ZNF326, SARS1, PLEC, EPRS1, CLCF1, LARP1, NUP214,
UBE2NL, NUP188, SERBP1, SLC25A6, H2AC14, PCNA, PAWR, PSMC4, RPS16, MLLT1, ERLIN1, MRPL44, NXF1, PPP6R3, RRP1, EEF1A2, PREPL, WWP1, EBNA1BP2, CTSD, TUBB3, RPL27, CTNNB1, PCBP1, EIF4E,
ZC3H4, NTPCR, PSMA7, CUL3, AIFM1, FLCN, ACTA2, ATP5F1B, PTPN23, ACTG2, H2AC20, LGMN, KRT78, STRAP, CWC15, KRT9, DST, MACF1, NOP58, SMCHD1, DYNC2H1, TMED2, DEK, ATG2A, ACAD11,
GEMIN2, HCFC2, RPS15A, STAT5B, KRT80, HDAC1, MRPS5, SSBP1, EP400, DDX56, NAPA, SURF4, SIK3, EPPK1, RPL35A, RPS9, H2BC26, XRCC6, GIGYF1, MCCC1, WDR77, MRPL17, HNRNPF, MYL12A, ANAPC5,
NUDC, DBN1, PPP1CB, ACACA, MED1, MED14, KRI1, TUFM, PPP2CA, EEF1A1, CCT5, MRE11, EIF4G2, PI4KA, IQCB1, EEF1A1P5, PRKCD, VHL, PFKP, MCCC2, FLOT1, IRS4, SPCS1, RBM43, DUT,
TOGARAM1, RPL30, FXR1, EIF5A2, FBL, SRSF10, LUZP1, PIK3R4, NOP2, KRT6C, LLGL2, SMC1A, UBAP2L, PMVK, FNIP1, UBTF, HSP90AA1, SUMO3, TBKBP1, PPP1CC, TAF15, DDX41, TGM3, RTCB, HNRNPU,
NIPSNAP1, LRRC1, MIF, AP2M1, H2BC15, ACTR3, HAT1, LYAR, RPL28, G3BP1, HP1BP3, SNRPA, KRT2, MYL6B, PCM1, ANP32A, EWSR1, CCT3, CMAS, MAP1LC3A, RPL35, SF3B3, UBE2O, HSP90B1, RPL26,
PKN2, HSPA7, TBK1, CD59, CHLSN, ANKRD17, RAC2, SRSF5, SF3B4, TTC21B, LACTB, AHCY, SCAP, POP1, VAMP8, RCC2, LYPLA1, TFG, TUBA1A, EEF1B2, MRPS7, PGGT1B, MTHFD1, PPID, EXOSC4,
MED24, ALDH1B1, SNRPE, EPN1, TECR, PICALM, SIPA1L2, KRT6B, ATAD3B, ZFP91, STK4, YBX3, YARS1, PAN2, IQGAP1, GOLGA3, RRBP1, ACTB, TSLIG3A, NBPF8, CDK3, HIP1, PTK2B, CGN, PDCD10,
CNN1, H4C6, AIMP1, PURB, LMO7, RPS24, SEC24B, SEMG2, NEDD4, C1QBP, PWP1, PBRM1, CAVIN1, PRKAB2, SEC23B, ITCH, PINX1, ESD, RAD50, GP1BB, DSG1, RPS6KA6, PCBD1, HMGB2, PLOD1,
PARP1, ATP1A1, YLPM1, TOP1, PFN1, NPM1, ACTG1, SYNCRIP, DDX42, GTF3C2, ESYT1, RBM4, ATAD3A, CFL2, SF3B1, CAMK1D, UACA, RPS29, CLTCL1, RPL18, OAT, FARSB, PROSER2, ABLIM1, H2BC9,
SEC24C, PRRC2C, MRPL16, CAPNS1, RPL5, RPS21, PCBP2, RPL38, UTP18, SUMO1, EMD, IPO5, CDC16, APOBEC3B, POFUT2, HNRNPL, RPS8, LMNA, HK2, TOP2A, HNRNPA0, PUF60, CCAR1, SLIRP, PKP3,
STK33, HCFC1, LDHA, GMFB, GSK3A, MAP1A, ALKBH7, APOB, MYCBP2, MAP1S, KRT18, TMED9, MCM3, RPL17, EIF3C, MED16, H2AC13, SMURF2, AGO3, EPB41L5, BRD8, CPT1A, TP53, PRKAA1, AGRN,
DNAJC13, SRSF6, TP53BP1, RPL10A, PSMA4, CIRBP, CAPZA1, HLA-B, BICD1, ITGA5, PPP2R1A, SRSF4, STMN1, NUAK1, DDX3Y, PRH2, CSNK1A1, SRPK2, TCOF1, ITSN2, ATP5F1C, HSPB1, GLYR1, WDR1, PRPF4,
CDK1, RPL7A, TPR, CLTA, DLST, MPP2, SVIL, POTEF, VAV2, IGF2R, DIMT1, FERMT3, PRKAG2, KLHL12, PCCA, MTDH, ABCE1, ZNF510, HERC5, CLIC1, CHD4, RPS6KA1, ARPC5, PAK1IP1, PPP3CA,
KRT15, RPS3, ARSB, RPLP2, RCBTB1, MCM6, MRPS21, DLD, CORO1C, PDLIM7, GART, CAMKK2, SDCBP, MTHFD1L, PSMD11, GOLGA4, PRPF38B, VDAC1, SNRNP40, SSR1, RAB35, RRP12, DDA1, PRKCI, DDX1,
SIRT7, NQO1, TIA1, KRT4, GOLGB1, HSPA5, PRPF31, PRKAR2A, CLTC, VMAC, PABPC1L, LGALS1, HSD17B10, GNB3, C18orf32, HBA2, POLR1C, TIMM50, PABPC4, BAZ1A, KRT75, TMED10, UNC45A, SNU13, RPL26L1,
HNRNPAB, STBD1, YWHAG, ESR1, RPL3L, GEMIN5, EIF4A3, DNAH2, NAA15, ANXA6, MRPS31, PIP, YWHAB, EIF3E, PDPK1, SLC2A1, GLA, RPS19, LDHB, RANBP1, NRIP1, WDR18, H3C15, TUBB2A, GMPS,
PLRG1, MARK1, YBX1, WDR5, TBL2, COPE, DLX4, RPS28, H1-3, PFDN2, MSN, ULK3, DHX30, NQO2, TFRC, PRKCZ, PPP1CA, NUDT16L1, TRIM28, NEFH, AHNAK, SHOC2, MAMDC2, ATP2A2, EIF4H,
PIGK, CAPN1, JUP, BOLA2, MYH9, SAFB, YWHAE, VCAM1, LAMB2, VAV3, GOLGA7, RANBP2, HNRNPA3, RPL29, STK31, XPO1, MRPS15, POLDIP2, LAD1, GMPPA, CSNK2A2, MIDEAS, CYP2C8, DDX6, HTATSF1,
MRPS14, ARG1, VAPA, TRAP1, CCT2, CAMK2D, CSE1L, NASP, ZFR, DHX15, SKIC8, RPL7, RPL36AL, FTSJ3, PDCD6IP, MARK2, ANXA1, AFDN, SPCS3, HSP90AA2P, VIM, SMC4, SMARCC2, SDHB, SNRPC,
DAZAP1, MACROH2A1, MTREX, GSN, SRPK1, RPL13A, EEF2, RTRAF, DSC1, TNPO1, NME1, AP2A1, RPS2, RAC1, SPCS2, UBE2L3, SNRPB2, PSMD3, TMED7, EPS15L1, SEC11A, QKI, DYNLL1, ARPC1A, EXOSC1,
PRKCSH, H2AJ, RNF115, TMPO, PSMA2, S100A7, APRT, DDX21, IQSEC1, KRR1, SEC61A1, PSMD12, S100A8, EIF2A, KRT17, FLNB, SQSTM1, PPL, GABARAP, SEC11C, RAVER1, PTGES3, INPPL1, DHX16, PSMC5,
MYH13, QARS, CACYBP, NCOA5, PSIP1, EIF1AX, H2BC13, IGF2BP2, ILF2, PLS3, MRPS23, GABARAPL2, RBM22, H1-10, NIPSNAP2, NUCLEOLIN, STRBP, SCRIB, RPL3, H1-5, IPO7, MRPL19, EIF3F, RO60, EIF4EBP3,
G3BP2, RAP2B, EIF3G, S100A6, GYS1, AURKA, RIBC2, ASNS, WDR62, RPS6, MDH2, SLK, HEBP1, SNRPD3, KRT13, NSMAF, RPS11, DARS1, PRMT1, FLII, LRRC47, RUVBL1, ZYX, POTEE, EIF2S1,
RPS25, MET, MRPL45, ITGB1, ARPC2, BRI3BP, NIP7, RPN1, EIF3K, TEX10, EIF3I, NEK1, HNRNPR, PSMC6, STK3, EDC4, RPL10, ACTN1, RPL14, CBX3, MAP4, NAT10, ATP5F1A, GNB1L, CHMP4B,
TICAM2, HNRNPUL1, WWP2, RPL23, DIAPH1, MCM7, SLC25A5, BYSL, RPL12, GCC2, EGFR, PHGDH, DCD, AGO2, H2AC19, MYL6, PRKAG1, PKM, MRPS22, CNTRL, NUMA1, DNAJA2, PA2G4, CHMP2A, DYNC1H1,
STON2, DDR1, PLOD3, PRPF6, SHROOM3, SRM, SRSF3, RPS26, TRIP12, PTPN11, DNTTIP1, SNRPD2, CHCHD2, KEAP1, FLG, PHB1, GMDS, DENND3, CPSF1, ABCD3, YWHAQ, CIZ1, RPS4X, PRPF19, ANKHD1,
TIAL1, RPL36, CHM, UTRN, ARNT, UPF1, GSTP1, MYO1D, HNRNPA2B1, ELAVL1, MRTO4, LAS1L, KIDINS220, HSPA1L, MPRIP, GRSF1, SRRM2, HNRNPCL1, KRT7, MYO18A, CCT7, ARFGEF2, MOV10, CD2AP, ILF3,
MBNL1, H1-1, RPA1, RPL27A, RPLP0, PPRC1, RBM28, ENO2, NCOA3, FKBP4, GCN1, FUBP3, EIF3H, GRWD1, U2SURP, KRT27, FAM151B, SCIN, TMOD3, RCC1, DNAJC10, DYNC1I2, CHCHD3, SNRPA1, RAN,
ZSWIM9, KRT73, CTPS1, HNRNPH2, U2AF2, CBLB, RFC4, ARPC4, PSMD2, TAGLN2, PSMB4, LGALS3BP, RIMS2, NOLC1, ATG4A, PRKRA, INTS1, SMN2, EED, MCM2, SMAD6, RBMX, RANBP6, HSDL2, GTF3C3,
MYH10, THRAP3, IQGAP2, RBM3, KRT5, SOS1, DNMT1, GRB2, PDIA4, ASAH1, PYCR1, MATR3, RBM47, NEK9, MAPKAPK2, RPL37A, TRAF6, SLC7A6, YTHDC2, MCM5, SNRPD1, STAU1, TAOK2, ECPAS, YES1,
POLR1E, LARS1, TARS1, RPS20, COPB2, KRT24, SSRP1, MED4, RPA3, ACAT1, RPS27L, CAD, PDHB, NUP210, AMPD1, SYNGAP1, DHX36, EIF4G3, SAFB2, FER, HNRNPH3, COPS5, COXFA4, CBS, LUC7L3,
COPA, GTF2B, ACSM2B, SRRT, USP7, PABPC1, GTF2I, HBZ, NUDT21, RAP1B, CCT8, RACK1, UNC80, TOMM34, ACTBL2, TUBA4A, RPA2, IKBKE, ZRANB2, GRPEL1, SRSF1, RANGAP1, USP9X, RNF2, RPS6KA3,
LRRFIP2, TF, SEC24A, ATP1A2, GSTM3, MYO1C, MED27, TRIM24, PRKCA, RPS10, COPG2, SGPL1, H2AC6, MAPK14, TPM2, MRPS16, SNRNP200, VPS13D, PSMD9, S100A9, YAE1, CWC27, BUB3, CCT4, ACTR2,
UGDH, EIF6, NUP205, PELP1, IMPDH2, LRPPRC, HNRNPDL, ACTN3, SSR4, TPI1, DYNC1LI1, ENO1, CHTOP, RPF2, DDX39A, UBL5, STOML2, DICER1, GNB1, RBM25, BCAP31, TRIM11, H2AC7, PRPF3, GANAB,
MTA2, KYAT3, FXR2, PRKDC, H2BC18, HSP90AB1, THEM6, SF3B2, EIF3D, MAPK1, RPS17, NUP153, ATG4B, GTF3C5, MYO1A, CKB, ZC3H18, TFAM, RPL22, DDX5, CSNK2B, MVP, ERH, GNB2, JUN,
FGFBP1, HDAC6, DECR1, SYNPO, SLC25A13, PES1, PGAM5, KANK2, HR, SMARCA5, EPS15, MAP7D1, MAT2A, HSPA4L, HNRNPA1, POLR2H, CLINT1, ACSM3, NACA, PABPC5, RPL10L, KPNB1, FSCN1, DNAAF4, EEF1G,
SERPINB12, POM121, H2AC12, RPS12, AIMP2, MRPS2, POLR1A, SKIC3, COL8A1, VARS1, SERPINB4, HSPA8, LGALS7B, DDX27, ZC3HAV1L, ASB2, LTV1, HNRNPA1L2, MACROD1, HSD17B4, MYH7, PSMB1, RALY, TTC9C, BAIAP2L1,
SRRM1, COIL, VDAC2, SF1, DDX50, XPO5, ADAMTSL4, RBM15B, TLE5, EIF3B, SRSF2, MAP3K11, EIF3M, RPS6KA4, H2BC21, GNL3, SF3A1, IMMT, HADHB, TUBA3C, ACP1, TUBB4B, ZNF512B, GAR1, EIF3A,
FUS, TOP2B, PSMA6, RBM10, IARS1, KPNA2, RPL34, GOLGA2, PHB2, NDUFS3, LRRC59, HBG2, MYO6, NDUFA2, RPL7L1, VASP, PRDX6, RPS14, NUP88, FLNA, DAPK3, RPL19, SET, AP2S1, POLR2C,
FOXK2, NUDT1, SRP9, YTHDF2, RBM39, FLG2, CALR, TMEM160, GSK3B, MED17, ACTL6A, MYLK2, FIP1L1, CAPZB, SART3, RNMT, H2AC4, HEATR4, IGHG1, RPL11, PRDX2, CTSA, DGAT2L7P, HSP90AB2P, RPL24,
SPRR1B, SRSF7, MRPS27, NKRF, ZC3HAV1, H2BC17, IDS, RAB10, H3C2, TPM1, DDB1, EFTUD2, RASSF1, RBBP6, DNAJC7, NONO, COPB1, TNRC6B, PURA, LPL, FBXL13, WNK4, ACOT8, SIK2, RBM14,
SLC25A4, SUB1, HIP1R, RPL36A, SMTN, PSMB2, RPL31, UBB, XRN2, CAND1, RBBP7, RFC5, HACD3, EIF4G1, PSMC1, KRT1, UBE2M, H2AX, FOXK1, RRS1, SSB, SACK1H, SPTBN2, ESR2, HSPE1,
ITGB4, SFPQ, PDHA1, PPT1, THOC6, KRT77, TUBB

Gene list: RPL18A
ribosomal protein L18a. Ribosomes, the organelles that catalyze protein synthesis, consist of a small 40S subunit and a large 60S subunit. Together these subunits are composed of 4 RNA species and approximately 80 structurally distinct proteins. This gene encodes a member of the L18AE family of ribosomal proteins that is a component of the 60S subunit. The encoded protein may play a role in viral replication by interacting with the hepatitis C virus internal ribosome entry site (IRES). This gene is co-transcribed with the U68 snoRNA, located within the third intron. As is typical for genes encoding ribosomal proteins, there are multiple processed pseudogenes of this gene dispersed throughout the genome. [provided by RefSeq, Jul 2012] (NCBI Entrez Gene Database, 6142)
Link: http://www.ncbi.nlm.nih.gov/gene/6142
